23185045
Mus musculus, miEAA, miRBase Pubmed precursor

microRNAs (39):
mmu-mir-8102, mmu-mir-1668, mmu-mir-8120, mmu-mir-8096, mmu-mir-8107, mmu-mir-8095, mmu-mir-3535, mmu-mir-8106, mmu-mir-1291, mmu-mir-8100, mmu-mir-8091, mmu-mir-8104, mmu-mir-8108, mmu-mir-8098, mmu-mir-8112, mmu-mir-8090, mmu-mir-497b, mmu-mir-8105, mmu-mir-8116, mmu-mir-3473f, mmu-mir-8093, mmu-mir-8113, mmu-mir-8109, mmu-mir-8099-1, mmu-mir-8099-2,
mmu-mir-8118, mmu-mir-8103, mmu-mir-8094, mmu-mir-8119, mmu-mir-8117, mmu-mir-8110, mmu-mir-8114, mmu-mir-8115, mmu-mir-8111, mmu-mir-8097, mmu-mir-3473g, mmu-mir-142b, mmu-mir-8092, mmu-mir-8101
